# ATF3 (activating transcription factor 3) (part 6 of 6)

Organism: Homo sapiens
Source: UniBind robust binding sites
Method: ChIP-seq peaks with a well-placed motif match, within 1000 bases of a transcription start site; from most of the collection's experiments

Genes with a site, most supported first, continued:
B3GALT5, AF064860.1, DSCAM-IT1, MX2, MX1, AP006748.1, PCSEAT, ENSG00000289322, RNA5SP492, ENSG00000237864, ENSG00000281420, ENSG00000230061, MTND5P1, PTTG1IP, ITGB2, SLX9, LINC01547, POFUT2, ENSG00000223768, SLC19A1, COL6A1, AP001476.2, ENSG00000233995, ADA2, CECR3,
RN7SL843P, ATP6V1E1, PEX26, AC016027.1, ENSG00000288683, CLTCL1, ENSG00000287146, MRPL40, UFD1-AS1, C22orf39, CLDN5, MIR185, MIR3618, MIR1306, LINC00896, DGCR6L, AC007663.3, CCDC74BP1, SERPIND1, LINC01637, ENSG00000285314, LZTR1, AC002470.1, THAP7, THAP7-AS1,
LOC107985532, MIR301B, MIR130B, RNA5SP493, ENSG00000289564, IGLVV-66, ENSG00000253823, ENSG00000275361, IGLV6-57, IGLV9-49, AC244250.1, ENSG00000253234, GNAZ, RAB36, DERL3, MIF, ADORA2A, UPB1, ADORA2A-AS1, AP000355.1, SNRPD3, GUCD1, GGT1, LHFPL7, KIAA1671-AS1,
GRK3, GRK3-AS1, Z99774.1, MIATNB, ENSG00000275942, ENSG00000276991, ENSG00000231369, ENSG00000230051, AL049536.1, HORMAD2, HORMAD2-AS1, LIF-AS1, MTFP1, GAL3ST1, DUSP18, OSBP2, SMTN, DRG1, PRR14L, RFPL2, SLC5A4-AS1, RFPL3, ENSG00000289873, RFPL3S, RTCB,
BPIFC, TIMP3, ENSG00000288777, AL049747.1, RBFOX2, Z95114.4, AL022313.4, LL22NC01-81G9.3, MPST, TMPRSS6, LOC100506271, CDC42EP1, GGA1, ENSG00000100101, NOL12, GCAT, ANKRD54, MIR658, SOX10, MIR4534, ENSG00000228620, ENSG00000286144, ENSG00000286440, KDELR3, GTPBP1,
AL021707.3, AL021707.5, AL021707.7, NPTXR, ENSG00000288106, AL031590.1, SACK1F, ENSG00000261202, ENSG00000284431, RPL4P6, RBX1, MIR1281, AL035658.1, L3MBTL2, TOB2, ENSG00000289841, DESI1, XRCC6, C22orf46P, CCDC134, SMDT1, ENSG00000227370, NDUFA6-DT, RRP7A, ARFGAP3,
TTLL1, SCUBE1-AS1, LINC01639, PNPLA5, AL031595.3, SKP1P4, ENSG00000279642, LOC730668, ENSG00000235159, ENSG00000289044, MIR3619, PPARA, CERK, BRD1, LOC105377205, AL022328.1, PPP6R2, SBF1, KLHDC7B, LINC01986, ENSG00000253049, CRBN, ITPR1-DT, EGOT, ITPR1,
GRM7, AC066585.1, LMCD1, ENSG00000227110, OXTR, SRGAP3-AS2, SRGAP3, SRGAP3-AS4, ENSG00000214041, THUMPD3-AS1, TADA3, ARPC4, ARPC4-TTLL3, JAGN1, IL17RE, IL17RC, ENSG00000288550, PRRT3-AS1, AC022007.1, BRK1, VHL, IRAK2, GHRL, AC022001.2, MKRN2OS,
MKRN2, RAF1, ENSG00000290072, IQSEC1, NUP210, WNT7A, LINC01267, MRPS25, RBSN, ENSG00000289750, SH3BP5, EAF1, METTL6, HACL1, MIR563, AC090948.2, LINC00690, SATB1, THRB, OXSM, OSBPL10-AS1, OSBPL10, ZNF860, CNOT10, CRTAP,
RNU6-243P, ARPP21-AS1, CBX3P10, RNU6-1301P, GOLGA4-AS1, ITGA9-AS1, VILL, ACAA1, XYLB, EXOG, WDR48, SCN11A, GORASP1, TTC21A, AC099332.1, ENSG00000230757, MYRIP, ZNF620, ZNF621, VIPR1, SS18L2, ENSG00000230084, CCDC13, ZNF662, SNRK,
ENSG00000186448, ENSG00000233509, ZNF502, LARS2, FYCO1, CCR3, ENSG00000251967, ALS2CL, ENSG00000188086, NBEAL2, SETD2, ENSG00000227398, PTPN23, PTPN23-DT, SCAP, CSPG5, SMARCC1, NME6, ENSG00000289043, UQCRC1, SLC26A6, CELSR3, NCKIPSD, PRKAR2A, PRKAR2A-AS1,
QRICH1, MIR6890, MIR4271, AMIGO3, ENSG00000244730, CDHR4, MIR5193, IFRD2, HYAL1, TUSC2, RASSF1, RASSF1-AS1, NPRL2, CYB561D2, ENSG00000272104, RAD54L2, PCBP4, ENSG00000272762, ENSG00000280003, RNU6ATAC16P, SNORD19, ENSG00000252787, ENSG00000280904, NEK4, ITIH4-AS1,
SFMBT1, ENSG00000280417, TKT, CACNA2D3, ARHGEF3, AC097358.2, PDHB, FAM107A, PSMD6-AS1, LINC00994, ADAMTS9-AS2, MAGI1, SUCLG2, SUCLG2-DT, EOGT, ENSG00000244513, AC104445.1, RN7SL418P, MIR1284, EIF4E3, ENSG00000163602, PPP4R2, ROBO2, ENSG00000243694, LINC03214,
CADM2, RNU6-712P, PROS1, RIOX2, AC021660.4, RPL19P7, ST3GAL6, DCBLD2, LINC00973, COL8A1, NIT2, TFG, NXPE3, MTND3P6, MTCO3P35, MTATP6P22, RNU6-1308P, BBX, LINC01215, ENSG00000241257, AC117430.1, CD96, C3orf52, CCDC80, ENSG00000242770,
GTPBP8, AC074044.1, RMP64, NEPRO-AS1, BOC, H2BP3, AC093010.2, ZBTB20-AS5, ENSG00000241295, B4GALT4, AC126182.3, NDUFB4, GOLGB1, ENSG00000288868, EAF2, IQCB1, SLC15A2, PDIA5, SEC22A, ADCY5, ZNF148, ENSG00000289324, LOC105374088, ZXDC, UROC1,
AC112482.2, MIR7976, RUVBL1, DNAJB8, AC080005.1, CIDECP2, RAB43, HMCES, AC137695.3, ENSG00000206417, MBD4, IFT122, TMCC1-DT, LINC02014, ENSG00000249253, ASTE1, NEK11, CPNE4, ACAD11, TMEM108, ENSG00000251011, ENSG00000244062, SLCO2A1, ENSG00000240006, AC010207.1,
ENSG00000214289, RNA5SP141, PPP2R3A, MSL2, STAG1, STAG1-DT, AC007159.1, ENSG00000286396, ENSG00000174715, FOXL2, FOXL2NB, PRR23A, BPESC1, NMNAT3, ATP1B3, TFDP2, XRN1, ATR, TRPC1, AC072028.1, ENSG00000241592, ENSG00000244358, PLSCR4, ZIC1, TM4SF1,
TM4SF1-AS1, AC108751.4, WWTR1-AS1, COMMD2, TMEM183BP, ENSG00000289086, ENSG00000242908, ENSG00000289315, MBNL1-AS1, GPR149, LINC01487, MISO1, KCNAB1-AS1, TIPARP, ENSG00000240875, RNA5SP146, VEPH1, RSRC1, GFM1, AC080013.4, NMD3, SPTSSB, MTND4LP10, ENSG00000242178, LRRC77P,
HMGN2P26, RPL21P43, MECOM, ACTRT3, AC078802.1, LRRC31, SEC62, FHL1P1, SLC7A14-AS1, AC026316.2, SLC2A2, TNIK, ENSG00000279673, LINC02068, RNU6-681P, ZMAT3, PIK3CA, PIK3CA-DT, MFN1, NDUFB5, MRPL47, ENSG00000288698, PEX5L, PEX5L-AS2, CCDC39-AS1,
CCDC39, LINC01206, RPL7L1P8, AC083801.2, KLHL24, EIF2B5, ENSG00000272721, SNORD66, THPO, ENSG00000289500, ENSG00000229704, RPL4P4, TMEM41A, TMEM41A-DT, ETV5, DGKG, EIF4A2, SNORD2, AC112907.3, RFC4, RTP1, ENSG00000228952, BCL6-AS1, CLDN1, GMNC,
CCDC50, FGF12-AS3, FGF12-AS2, AC080129.1, LSG1, MIR3137, XXYLT1-AS2, RN7SL36P, SDHAP2, ENSG00000224614, PCYT1A, NRROS, ENSG00000288990, ENSG00000289828, LOC105374308, AC128709.3, BDH1, ABCA11P, CPLX1, IDUA, SPON2, CTBP1, CTBP1-DT, AC078852.1, LETM1,
NICOL1, RPL7AP29, DOK7, OR7E99P, LYAR, ZBTB49, AC105415.1, RN7SKP113, AC113615.1, ENSG00000282742, GRPEL1, PSAPL1, MIR4274, AFAP1, SH3TC1, LOC100422637, HS3ST1, ENSG00000287778, LOC107986178, C1QTNF7, CLRN2, FAM184B, LCORL, RPL31P25, KCNIP4,
ENSG00000248343, GBA3, ENSG00000289902, ATP5MGP3, CCDC149, SMIM20, TBC1D19, AC024132.1, LINC02261, ENSG00000248685, ARAP2, AC027607.1, RELL1, ENSG00000279386, KLF3, ENSG00000231160, RNA5SP158, UBE2K, ENSG00000249019, AC095057.4, RNU7-74P, RBM47, APBB2, UCHL1, UCHL1-DT,
AC108050.1, ENSG00000249216, AC096586.1, GNPDA2, ATP10D, ENSG00000286294, RPL21P52, ENSG00000242262, TXK, LRRC66, COMMD5P1, ENSG00000251105, PDGFRA, AC098868.1, SRD5A3, ENSG00000288695, TMEM165, SRD5A3-AS1, CLOCK, ENSG00000272969, CEP135, EXOC1-AS1, HOPX, AC069307.1, POLR2B,
LINC02380, AC013724.1, LOC124900175, YTHDC1, ENSG00000249985, AC021146.12, UGT2A3, ENSG00000248763, UGT2B4, MOB1B, MOB1B-AS1, ENSG00000250877, ALB, AFM, RASSF6, ENSG00000249051, PPBPP1, LOC643014, BTC, PARM1, RNU2-16P, NAAA, NUP54, ENSG00000286074, SCARB2,
FAM47E, CCDC158, ENSG00000242727, CNOT6L, ANXA3, ENSG00000239793, PAQR3, ENSG00000249307, AC092542.1, LOC124900174, RPL7AP26, PLAC8, AC021192.1, AC104063.1, WDFY3-AS1, MIR4451, ENSG00000250202, DMP1-AS1, ENSG00000249755, HERC3, AC105445.1, ATOH1, RAP1GDS1, ENSG00000214559, ENSG00000289532,
MIR3684, ADH5, LOC100507053, ADH6, ADH1A, ADH1C, DDIT4L-AS1, MIR1255A, SLC39A8, ENSG00000224207, SLC9B2, AC096577.1, ENSG00000252136, AC004069.1, ENSG00000249264, TBCK, AIMP1, SEC24B, SEC24B-AS1, ELOVL6, PITX2, ENSG00000249519, ENSG00000288685, ARSJ, ENSG00000230671,
USP53, ENSG00000178636, ARLN, LINC01365, PRDM5, AC053545.1, BBS12, ENSG00000224786, ENSG00000289869, HSPA4L, LARP1B, PGRMC2, AC096763.1, LINC02172, AC109927.2, NOCT, RNU6-531P, ENSG00000288785, ENSG00000250698, SCOC, RPL5P13, INPP4B, USP38, USP38-DT, GAB1,
SMARCA5, OTUD4, ZNF827, LINC01095, MIR7849, ARHGAP10, MIR4799, FHIP1A, FHIP1A-DT, AC107074.1, LINC02273, RN7SL446P, RPS14P6, ARFIP1, TIGD4, MND1, TLR2P1, ENSG00000250910, LOC105377503, TDO2, AC096736.1, ENSG00000287226, NUDT19P5, LOC101928007, RAPGEF2,
ENSG00000248552, TMA16, CPE, LINC01179, ENSG00000229204, LOC124900810, LINC02275, ENSG00000198948, ENSG00000248739, HMGB2, ENSG00000288728, SCRG1, ENSG00000288025, ENSG00000288776, AC116616.1, MIR4276, HPGD, ENSG00000251584, LINC01098, AC020551.1, TENM3, WWC2-AS1, ING2, ING2-DT, RNU6-335P,
ENSG00000289197, HELT, SNX25, CFAP97, CCDC110, ENSG00000249679, CYP4V2, FLJ38576, KLKB1, LOC105377603, ZFP42, TRIML2, ENSG00000248925, PDCD6, PDCD6-AHRR, SLC9A3-OT1, ENSG00000225138, LOC124901165, AC126768.3, NSUN2, SRD5A1, MTRR, FASTKD3, LOC105374647, ENSG00000279635,
CCT5, ATPSCKMT, MIR6131, LINC02213, ENSG00000280017, ENSG00000251548, DNAH5, TRIO, MIR4637, ENSG00000250247, RETREG1-AS1, AC022113.1, BASP1, BASP1-AS1, AC113370.1, ENSG00000250984, RNU6-363P, RNU6-760P, TPT1P5, RNU6-1079P, ZFR, ENSG00000250767, TTC23L, TTC23L-AS1, DNAJC21,
AGXT2, IL7R, ENSG00000248587, EGFLAM-AS4, ENSG00000249071, EGFLAM-AS1, OSMR, ENSG00000249740, AC008964.1, DAB2, ENSG00000289699, LINC00604, CARD6, C6, GHR, AC008945.2, PRELID3BP5, ENSG00000286656, ENSG00000289206, AC008875.1, ENSG00000251131, HMGCS1, PARP8, ISL1, ISL1-DT,
RPS17P11, PELO, ITGA1, ENSG00000286048, ENSG00000287367, LOC124900976, MCIDAS, PLPP1, SLC38A9, DDX4, IL6ST, IL6ST-DT, ENSG00000250961, AC008786.1, PLK2, PDE4D, DEPDC1B, ENSG00000287434, ERCC8, NDUFAF2, LINC02057, ZSWIM6, LOC105378998, LRRC70, SREK1IP1,
CWC27, ENSG00000248288, TRAPPC13, SHLD3, ENSG00000253801, AC093248.1, AC093523.1, ENSG00000249183, CCNB1, AC010273.2, MRPS27, PTCD2, H2BL1P, ENSG00000242602, FCHO2, ENSG00000272081, FOXD1, BTF3, ENSG00000272525, ENSG00000248942, ENC1, ANKRD31, ENSG00000248881, F2R, ENSG00000225407,
RN7SL208P, AGGF1, ENSG00000285000, WDR41, AP3B1, ENSG00000248909, TENT2, LINC01455, ZFYVE16, ENSG00000289317, MSH3, DHFR, ENSG00000214853, CCNH, ENSG00000285190, LOC102724637, AC093281.1, ARRDC3, SLF1, KIAA0825, AC025766.1, MCTP1, GPR150, RNU6-524P, PCSK1,
ERAP1, LNPEP, ENSG00000227836, ENSG00000251513, RPS9P3, LOC105379104, GIN1, PPIP5K2, EFNA5, WDR36, AC008572.1, STARD4, NREP-AS1, ENSG00000224032, SNORA13, SRP19, TSSK1B, TRIM36, LOC105379130, TMED7, TMED7-TICAM2, LOC124901048, ATG12, AP3S1, AC018752.1,
ENSG00000250678, HSD17B4, ZNF474-AS1, SNCAIP, ENSG00000272139, LINC02039, GRAMD2B, PRRC1, ENSG00000250603, SLC12A2, SLC12A2-DT, SLC27A6, ENSG00000251680, ENSG00000249312, RAPGEF6, PDLIM4, CCNI2, ATP6V0E1P1, HSPA4, ENSG00000279691, AC113410.4, ENSG00000280104, VDAC1, AC008608.2, TCF7,
SKP1, ENSG00000279469, JADE2, RNU6-757P, DDX46, PCBD2, ENSG00000279799, PITX1, AC008406.3, CXCL14, SLC25A48, AC034206.1, HNRNPA0, ENSG00000289267, ENSG00000242683, ENSG00000280987, SNHG4, MATR3, PAIP2, STING1, ENSG00000249689, UBE2D2, AC008667.1, ENSG00000254363, ANKHD1-DT,
WDR55, ENSG00000288892, PCDHB3, TAF7, ENSG00000288095, ARAP3, ENSG00000289478, PCDH12, ENSG00000289306, SPRY4, LINC01844, ENSG00000231579, MIR5197, KCTD16, PRELID2, SPINK9, FBXO38, ENSG00000247199, RNU6-588P, MIR378A, CSF1R, IRGM, GPX3, GM2A, MIR1294,
MIR378H, GEMIN5, MRPL22, RNU6-390P, THG1L, CLINT1, RNU2-48P, EBF1, LINC02202, UBLCP1, ENSG00000288764, AC008703.1, ENSG00000249738, ENSG00000223908, PWWP2A, C1QTNF2, PTTG1, HMMR, NUDCD2, LOC102546299, ENSG00000229119, ENSG00000253660, ENSG00000279739, ENSG00000253978, ENSG00000253348,
TLX3, ENSG00000275038, MIR3912, FGF18, LOC105377724, ENSG00000253428, LINC01485, CPEB4, C5orf47, ENSG00000251670, MIR4634, SFXN1, AC139493.2, ENSG00000280139, MIR4281, UNC5A, UIMC1, NSD1, MXD3, GRK6, DOK3, ENSG00000249129, FAM153CP, HNRNPAB, PHYKPL,
ENSG00000274716, RUFY1, MAML1, SQSTM1, MAPK9, MAPK9-DT, LINC00847, HEIH, TRIM7, ENSG00000250900, TRIM41, MIR4638, DUSP22, ENSG00000287265, ENSG00000289842, SERPINB1, PSMG4, SLC22A23, ECI2, AL136309.4, RNA5SP202, FARS2, LYRM4, FARS2-AS2, LOC105374901,
DSP-AS1, TXNDC5, BLOC1S5, BLOC1S5-TXNDC5, ENSG00000285219, AL358777.1, TMEM14C, SYCP2L, ELOVL2, ELOVL2-AS1, SMIM13, AL445430.2, TMEM170B, PHACTR1, ENSG00000145979, ENSG00000289257, ENSG00000237786, RN7SKP204, LINC01108, ENSG00000271888, DTNBP1, ATXN1, ENSG00000229931, NHLRC1, TPMT,
KDM1B, RNU6-263P, RNF144B, AL022726.1, ENSG00000287483, SOX4, ENSG00000260455, KIAA0319, AL160400.1, KATNBL1P5, CARMIL1, SLC17A4, SLC17A1, TRIM38, H3C1, H4C1, H3C3, H1-2, H2AC6, ENSG00000216331, H3C4, H2AC7, H2BC7, ENSG00000282988, H3C6,
H2AC9P, H2BC10, ENSG00000290055, ZNF322, MIR3143, H2AC12, ENSG00000290009, POM121L2, ZNF204P, ZNF391, LINC01012, H2BC13, H2AC13, ENSG00000217862, H4C11, H2BC17, H2AC17, OR2W6P, ZSCAN9, GPX5, SCAND3, COX8CP1, ENSG00000287279, RNU6-930P, OR2J2,
OR2H4P, ENSG00000289203, LINC01015, HLA-G, DDX39BP2, TRIM40, TRIM26, TRIM39, HCG18, ENSG00000270604, ABCF1, ENSG00000290047, ATAT1, DHX16, PPP1R18, ENSG00000237775, DDR1, GTF2H4, ENSG00000288473, ENSG00000222895, ENSG00000288587, DDX39B, DDX39B-AS1, NFKBIL1, ATP6V1G2,
ATP6V1G2-DDX39B, CSNK2B, ENSG00000263020, VARS1, PPT2, PPT2-EGFL8, LOC100507547, ENSG00000285085, ENSG00000235040, HLA-DOB, TAP2, ENSG00000250264, HLA-DPB1, HLA-DPB2, ENSG00000291111, RNY4P10, RING1, ENSG00000288751, B3GALT4, TAPBP, KIFC1, SYNGAP1, ENSG00000204188, RN7SL26P, ITPR3,
NUDT3, RPS10, RPS10-NUDT3, PPARD, ENSG00000227154, MIR7111, SRPK1, LAP3P2, ENSG00000285888, C6orf89, ENSG00000229559, ENSG00000231150, LRFN2, NFYA, OARD1, ENSG00000218809, MDFI, TAF8, MRPS10, PEX39, PEX6, PPP2R5D, PPP2R5D-DT, RRP36, CUL7,
CUL9, ENSG00000245261, ENSG00000219222, TJAP1, LRRC73, YIPF3, XPO5, POLH, LOC124901321, LINC03040, SLC29A1, RUNX2, RCAN2-DT, MEP1A, CENPQ, MMUT, RHAG, RPS15AP20, PAQR8, TRAM2, TRAM2-AS1, ENSG00000270382, CILK1, RN7SL244P, LGSN,
ENSG00000218617, AL606923.2, FAM135A, FAM135A-AS1, KHDC1-AS1, ENSG00000243501, ENSG00000239626, ENSG00000226840, MTO1, ENSG00000218483, LOC105377858, CDC50A, TMEM30A-DT, MYO6, HMGN3, HMGN3-AS1, LCAL1, ENSG00000231533, AL132875.3, ENSG00000279022, SNAP91, ENSG00000230852, ENSG00000287294, KRT18P64, NT5E,
SNX14, ENSG00000271793, RNU4-12P, LOC100652960, ENSG00000218793, RRAGD, ANKRD6, ENSG00000218730, UFL1, ENSG00000233797, FAXC, PNISR, ENSG00000228506, USP45, CCNC, ENSG00000213177, ASCC3, ENSG00000260000, RNU6-1106P, POPDC3, CRYBG1, AL356859.1, SCML4, RPL23AP50, SNX3,
ENSG00000286562, AFG1L, ARMC2, LOC105377940, LOC100420531, CDK19, SNORA40C, RPF2, SLC16A10, ENSG00000220506, LINC02527, ENSG00000237234, Z99289.2, RPSAP45, KRT18P65, ENSG00000288916, ENSG00000219619, LINC02534, ENSG00000287933, TRAPPC3L, CALHM5, DCBLD1, GOPC, FAM184A, ENSG00000220139,
ENSG00000272714, ENSG00000219784, HMGB3P18, ENSG00000289871, SMPDL3A, TPD52L1, ENSG00000286299, ECHDC1, LOC100287856, PTPRK, ENSG00000289190, ENSG00000226149, TMEM244, SAMD3, MED23, TAAR3P, RBM11P1, EYA4, ENSG00000290029, AL445190.1, ALDH8A1, BCLAF1, AL135902.2, ENSG00000283265, LINC02539,
ARFGEF3, REPS1, CITED2, FILNC1, ENSG00000288714, RPS3AP24, VTA1, NMBR, ENSG00000237494, HIVEP2, ENSG00000232618, PLAGL1, FBXO30, EPM2A-DT, RAB32, GINM1, KATNA1, LATS1, LOC645967, RAET1E-AS1, ENSG00000285991, ULBP3, AKAP12, ZBTB2, MTRF1L,
RPL31P29, SCAF8, ENSG00000220347, AL355297.3, ENSG00000233044, TMEM242, ENSG00000271040, SNX9-AS1, SYNJ2, RSPH3, TAGAP-AS1, LOC124901449, ENSG00000276413, WTAP, LPAL2, AL109933.1, AL445307.1, ENSG00000216966, UNC93A, ENSG00000289838, ENSG00000237987, AL606970.1, AL136099.1, AL136129.1, BX322234.2,
AL135910.1, LINC00574, ENSG00000227508, PSMB1, FAM157D, AC093627.1, FAM20C, DNAAF5, PRKAR1B, GPER1, INTS1, ENSG00000205971, MAD1L1, LFNG, ENSG00000288792, AMZ1, SDK1, FOXK1, ENSG00000290673, WIPI2, TNRC18, AC092171.4, ACTB, CCZ1, AC004895.1,
ZDHHC4, ZNF12, ICA1, ENSG00000229970, ENSG00000244239, CRPPA, AGR2, AHR, LOC101927609, ENSG00000283321, AC006482.1, TWIST1, AC003986.3, AC007001.1, ASS1P11, SP4, ENSG00000290069, CDCA7L, STEAP1B-AS1, IL6-AS1, SNORD65C, RNU7-143P, FAM221A, AC006026.3, STK31,
OSBPL3, ENSG00000290025, ENSG00000290106, SNX10-AS1, HOXA5, HOXA9, AC004080.2, HOXA13, ENSG00000243766, ENSG00000276609, ENSG00000278708, ENSG00000286478, AC005013.1, CPVL-AS2, AC005162.2, WIPF3, LINC01176, AVL9, LSM5, ENSG00000251999, DPY19L2P1, ENSG00000289089, LINC03013, AC006960.2, EPDR1,
STARD3NL, TRGJP2, TRGJ1, TRGV11, ENSG00000225992, TRG-AS1, AC004837.2, ENSG00000270797, MPLKIP, SUGCT, HECW1-IT1, COA1, POLM, ENSG00000279853, NPC1L1, TMED4, AC004938.2, ZMIZ2, PPIA, NACAD, ENSG00000251378, AC004870.2, TNS3, HUS1, C7orf57,
ZPBP, ENSG00000287521, DDC, ENSG00000280890, ZNF713, ENSG00000249773, GUSBP12, ENSG00000227910, ENSG00000287588, ZNF736, ZNF138, ENSG00000282381, ZNF92, AC114501.3, CRCP, ENSG00000290090, RNU6-313P, KCTD7, ENSG00000284461, ENSG00000289015, AC027644.3, ENSG00000230295, SBDS, ENSG00000225209, SBDSP1,
BAZ1B, CLDN3, MIR590, LAT2, CLIP2, ENSG00000287815, GTF2IRD1, GTF2I, GTF2I-AS1, GTF2IP1, HIP1, CCL24, RHBDD2, SNORA14A, STYXL1, MDH2, ENSG00000227038, ENSG00000289059, FGL2, PTPN12, PHTF2, TMEM60, ENSG00000232756, AC005008.2, PCLO,
SEMA3E, ENSG00000233073, ELAPOR2, DBF4, SLC25A40, STEAP2, STEAP2-AS1, AC002456.1, FZD1, LINC02932, ANKIB1, KRIT1, ENSG00000285953, ENSG00000289027, PEX1, RBM48, FAM133B, CDK6, CDK6-AS1, MIR4652, TFPI2, ENSG00000234695, COL1A2, RN7SKP129, ENSG00000231153,
ENSG00000271159, PON1, ENSG00000231170, MIR591, SDHAF3, ENSG00000232032, OR7E7P, ENSG00000284707, BAIAP2L1, MIR3609, PTCD1, CPSF4, ZNF655, ENSG00000272647, CYP3A51P, ENSG00000273407, TRIM4, LOC124900245, LOC105375423, MBLAC1, AC073842.2, STAG3L5P, ENSG00000290682, PILRA, SPACDR,
LRCH4, FBXO24, PCOLCE-AS1, AP1S1, AC005086.2, ENSG00000252824, ENSG00000233025, PMPCB, PSMC2, ENSG00000235354, ORC5, LHFPL3, PUS7, ATXN7L1, CCDC71L, ENSG00000225935, LAMB1, LAMB4, LOC100421901, ENSG00000226965, ZNF277-AS1, ENSG00000180019, SAMTOR, MDFIC, ENSG00000243243,
AC006159.1, ENSG00000275359, ENSG00000277583, CFTR-AS1, LINC02476, FAM3C, CADPS2, IQUB, WASL, WASL-DT, RNU6-11P, GPR37, LOC100420864, ZNF800, ARF5, LRRC4, ENSG00000289434, RBM28, RNU7-27P, IMPDH1, ENSG00000243302, ATP6V1F, FLNC-AS1, ENSG00000242162, SMKR1,
NRF1, AC078846.1, ENSG00000290319, MEST, ENSG00000229858, H4P1, MKLN1, PODXL, EEF1B2P6, LOC101928782, CHCHD3, RNU6-92P, MIR6133, ENSG00000273297, AKR1B1, AKR1B10, BPGM, CYREN, AC083862.2, WDR91, NUP205, RNU6-1154P, RNU6-223P, LOC105375523, ENSG00000234352,
PTN, LOC124900243, UBN2, AC083880.1, ENSG00000285904, AC004918.4, OR9A4, TRBV12-3, TRBV14, PRSS3P1, PRSS2, TAS2R39, GSTK1, CASP2, ENSG00000231840, EPHA1-AS1, ENSG00000270729, OR2Q1P, OR2A25, ENSG00000183122, ENSG00000290816, ENSG00000226592, RNY3, PDIA4, ENSG00000288997,
ZNF775, LOC728743, GIMAP2, ENSG00000241134, ENSG00000289470, ATG9B, SMARCD3, PRKAG2, ENSG00000290095, KMT2C, ENSG00000225416, LOC124900247, PAXIP1, PAXIP1-DT, ENSG00000289248, AC009403.3, RBM33, RBM33-DT, AC009403.2, NOM1, NCAPG2, ENSG00000223508, FBXO25, ARHGEF10, AC115485.1,
AGPAT5, ENSG00000249898, DEFB1, LOC105379224, ENSG00000270966, ERI1, PPP1R3B, PRSS51, C8orf74, XKR6, TDH-AS1, TDH, BLK, OR7E158P, OR7E161P, DEFB134, TRMT9B, MICU3, ENSG00000289225, ENSG00000289145, MTUS1, MTUS1-DT, AC124242.3, AC068880.3, CSGALNACT1-AS1,
CSGALNACT1, INTS10, RPL30P9, ATP6V1B2, LINC03023, XPO7, NPM2, REEP4, PPP3CC, PDLIM2, ENSG00000248235, EGR3, ENSG00000253125, TNFRSF10A, TNFRSF10A-DT, R3HCC1, ENTPD4, ENSG00000253390, RNU4-71P, ENSG00000253535, DOCK5, ENSG00000287185, LOC105379340, ENSG00000253560, MIR3622B,
ENSG00000279302, MIR3622A, CCDC25, RNU6-1276P, SCARA5, PNOC, AC021678.2, FBXO16, EXTL3, ENSG00000259196, AC108449.2, AC084262.1, LOC107986935, ENSG00000254086, MBOAT4, AC026979.4, AC102945.1, SMIM18, GTF2E2, UBXN8, LOC124902062, ENSG00000219491, AC137579.1, ENSG00000270865, STAR,
RNU6-323P, PLPP5, FGFR1, AC067817.1, ADAM3A, RPL7AP80, ENSG00000254287, LOC105379388, GINS4, GPAT4, ENSG00000253133, ENSG00000271938, ENSG00000289603, DKK4, SMIM19, POMK, SPIDR, CEBPD, PRKDC, RNA5SP531, LOC101929268, ENSG00000253688, ENSG00000253380, SNTG1, ENSG00000289095,
AC022034.4, RGS20, ENSG00000244159, LOC105375840, AC018607.1, SNORA1B, CHCHD7, PLAG1, LINC00968, AC104051.1, NSMAF, AC091173.1, ENSG00000285971, TTPA, LINC00251, ARMC1, DNAJC5B, TRIM55, VXN, VCPIP1, C8orf44-SGK3, SGK3, PPP1R42, CPA6, ENSG00000253721,
EYA1, ENSG00000253784, RNU6-285P, RDH10, RPL7, UBE2W, ENSG00000258677, ENSG00000286113, TMEM70, DSTNP3, RNU6-1300P, HNF4G, PEX2, ENSG00000288756, IL7, ENSG00000285744, LINC01607, LOC124902076, ENSG00000254181, FABP12, ENSG00000254151, ENSG00000290914, SLC10A5, AC011773.1, ENSG00000260493,
LINC02849, ATP6V0D2, AC037450.1, ENSG00000275103, LOC124906712, LOC105375635, C8orf88, PIP4P2, AF181450.1, ENSG00000253118, TRIQK, AC010834.1, AC084346.1, RPL34P18, FSBP, AC023632.5, ENSG00000261437, DPY19L4, INTS8, TSPYL5, ENSG00000270682, ERICH5, ENSG00000278914, AP003467.1, STK3,
OSR2, AC016877.3, ENSG00000253180, AC107909.2, AC018442.2, ANKRD46, RNU6-1092P, RRM2B, ENSG00000246263, ODF1, LOC101927245, AC025370.1, CTHRC1, AC012213.4, ENSG00000253477, RPS6P9, DCSTAMP, ENSG00000253997, AC091010.1, PKHD1L1, LINC01609, AC024996.1, LINC00536, RAD21, RAD21-AS1,
MIR3610, EXT1, SAMD12, ENSG00000281641, CCN3, TAF2, AP005717.2, DSCC1, ENSG00000244642, RNA5SP277, ENSG00000272502, HAS2, LINC02855, AC108136.1, ZHX2, AC016405.2, ENSG00000272384, AC068228.3, SACK1A, ENSG00000253258, ENSG00000253410, SACK1A-AS1, RNU6-628P, ZHX1-C8orf76, AC135166.1,
FER1L6-AS1, ENSG00000250727, TYW2, LINC00964, ENSG00000255313, AC100858.4, LINC02964, RNU6-869P, LOC105375750, CCAT2, CASC8, RNVU1-32, MIR1207, AC100822.1, ENSG00000229140, CYRIB, LOC124902026, ASAP1, DNAAF11, AF228727.1, MIR7848, ZFAT, KHDRBS3, AC040914.1, CHRAC1,
ENSG00000279766, DENND3, ENSG00000280035, JRK, MINCR, ZNF696, ENSG00000272172, TOP1MT, NAPRT, ENSG00000279605, ZNF623, ENSG00000181135, EPPK1, AC233992.1, DGAT1, TONSL, TMEM276-ZFTRAF1, TMEM276, PPP1R16A, SLC33A2, C8orf82, ZNF517, ZNF252P-AS1, ZNF252P, C8orf33,
AL158832.1, KANK1-AS1, RFX3, ENSG00000232104, ENSG00000288963, ECM1P1, MTCO1P11, ERMP1, AL354707.1, AL135923.1, LOC100130801, LINC01235, AL360089.1, NFIB, RNU6-1260P, ENSG00000291185, RNU6-559P, SNAPC3, LINC03041, ADAMTSL1, SAXO1, RRAGA, RPS6, ACER2, AL591222.1,
HACD4, MTAP, ENSG00000264545, CDKN2B, ENSG00000277653, LINC01239, ENSG00000284418, ELAVL2, AL161628.1, AL157884.2, SUGT1P1, PTENP1, PTENP1-AS, AL356489.2, PRSS3, ENSG00000279336, DNAI1, FAM219A, ENSG00000232983, DCTN3, DNAJB5, DNAJB5-DT, LOC100420114, ENSG00000279489, FANCG,
RUSC2, TESK1, ENSG00000288586, GBA2, RGP1, AL133410.2, AL133410.1, RECK, ZCCHC7, LOC105376034, SHB, ENSG00000180071, ENSG00000204860, PGM5P2, ENSG00000291170, ENSG00000286793, ENSG00000279706, FXN, ENSG00000285130, TJP2, LOC124902178, APBA1, PTAR1, ENSG00000224820, LINC01504,
ALDH1A1, CYP1D1P, AL451127.2, TRPM6, OSTF1, PCA3, VPS13A, VPS13A-AS1, RPS20P25, RPS2P34, ENSG00000273806, FRMD3, RMI1, LOC101927575, NTRK2, AGTPBP1, NAA35, ISCA1, DAPK1, SPIN1, LOC124902204, MIR4289, AL390791.1, AL353150.1, SHC3,
MIR3153, ENSG00000285907, DIRAS2, LINC02957, AL158071.5, AUH, ROR2, ENSG00000236115, AL390760.1, FAM120A, FAM120AOS, MIRLET7F1, MIRLET7A1, MIR6081, ENSG00000237212, LOC112268039, HSD17B3, TDRD7, AL512590.3, PTCSC2, RNU6-918P, TGFBR1, STX17, ENSG00000255145, PLPPR1,
BAAT, ALDOB, ENSG00000242111, NIPSNAP3A, FKTN, FKTN-AS1, PPIAP88, ACTL7A, TMEM245, PTGR1, SUSD1, ENSG00000225513, RN7SL430P, INIP, SNX30, SLC46A2, ZFP37, AL162727.1, AMBP, PAPPA, TRIM32, ASTN2, AL157829.1, DAB2IP, OR1J1,
OR1L1, RNY1P15, NR5A1, ENSG00000236643, NR6A1, ARPC5L, ENSG00000227068, MAPKAP1, PBX3, ENSG00000229582, ZBTB34, ANGPTL2, SLC2A8, ZNF79, LRSAM1, RPL12, AK1, PTGES2, PTGES2-DT, ODF2, GLE1, ENSG00000234705, ZDHHC12, ENSG00000223478, CRAT,
AL353803.2, AL353803.4, ASB6, C9orf78, USP20, ENSG00000288956, NCS1, LOC124900284, FAM78A, ENSG00000289000, ENSG00000288841, RAPGEF1, BARHL1, SURF6, RPL7A, SNORD36B, SNORD24, SURF1, SURF2, SURF4, STKLD1, LOC101928384, AL669970.3, COL5A1, LINC02907,
PAEP, LINC01502, LINC02846, DNLZ, PMPCA, ENTR1, MIR4673, FBXW5, C8G, RNF224, BX255925.4, NRARP, DPH7, EHMT1, ARRDC1-AS1, MT-TT, MT-TP, CRLF2, CSF2RA, MIR6089, LINC03112, CD99P1, ARSL, HADHBP1, NLGN4X,
STS, PUDP, MIR4767, AC003685.1, ENSG00000282300, HMGN1P33, MID1, OFD1, TRAPPC2, MOSPD2, FANCB, PIR, ZRSR2, RPL12P49, RBBP7, NHS, CHP1P3, SCML2, ENSG00000236187, ENSG00000275800, SMS, ENSG00000289084, PRDX4, SAT1, SAT1-DT,
LOC127933115, MIR6134, NR0B1, AL121578.3, CXorf38, ENSG00000225238, CASK, GPR34, PPP1R2C, MAOA, MAOB, NDP, DUSP21, ENSG00000270069, ENSG00000215286, RGN, CDK16, USP11, AL591503.1, ZNF41, ENSG00000196741, TIMP1, CXXC1P1, ENSG00000188459, FTSJ1,
PORCN, PORCN-DT, WDR13, SLC35A2, OTUD5, ENSG00000288908, GRIPAP1, GPKOW, MAGIX, PLP2, PPP1R3F, ENSG00000286181, ENSG00000290184, TSPYL2, KANTR, AL591212.1, SMC1A, RIBC1, ENSG00000235416, WNK3, FAAH2, ZXDA, LINC01278, RNU6-394P, AR,
ENSG00000228328, EDA, IGBP1, KIF4A, PDZD11, ENSG00000229324, NONO, ENSG00000224208, INGX, PIN4, RPS4X, HDAC8, ENSG00000285547, RNU6-1044P, MIR374A, MIR545, FTX, ENSG00000277922, RLIM, MIR384, ATRX, UBE2V1P7, CORO1CP1, TENT5D, BRWD3,
LOC124905202, DIAPH2-AS1, DRP2, BTK, RPL36A, RPL36A-HNRNPH2, BEX5, ARMCX5, ARMCX5-GPRASP2, ENSG00000224031, FAM199X, RNF128, PRPS1, NCBP2L, LOC101928335, PSMD10, ATG4A, ENSG00000289870, RTL9, PAK3, CAPN6, LOC124905291, ENSG00000270413, PLS3-AS1, KLHL13,
WDR44, IL13RA1, ENSG00000227864, NUDT19P6, AC004973.1, NKRF, ENSG00000289864, RNF113A, NDUFA1, ENSG00000181511, XIAP, STAG2, OCRL, SASH3, AIFM1, AL139234.1, ENOX2, IGSF1, LOC124905218, MBNL3, PHF6, LINC00629, LINC02243, ZNF449, ZNF75D,
MAP7D3, IDS, ENSG00000176289, AC244197.2, EOLA1, ENSG00000241489, EOLA1-DT, EOLA2, EOLA2-DT, CD99L2, CSAG1, MAGEA12, CSAG4, NSDHL, CETN2, ENSG00000265170, SLC6A8, ABCD1, IRAK1, MIR718, FLNA, EMD, ATP6AP1, ATP6AP1-DT, PLXNA3,
UBL4A, ENSG00000288258, BRCC3, MTCP1, CLIC2, SPRY3, ELOCP24, LINC00278, ENSG00000233070
